# felbamate

Organism: Homo sapiens
Source: DSigDB
Evidence: approved drug, PubChem bioassay activity

Targets (13):
- DRD1 (dopamine receptor D1)
- GRIN1 (glutamate ionotropic receptor NMDA type subunit 1)
- GRIN3B (glutamate ionotropic receptor NMDA type subunit 3B)
- CYP3A4 (cytochrome P450 family 3 subfamily A member 4)
- CYP2D6 (cytochrome P450 family 2 subfamily D member 6 (gene/pseudogene)): Potency 0.7943 uM
- GRIN2B (glutamate ionotropic receptor NMDA type subunit 2B)
- CYP2C19 (cytochrome P450 family 2 subfamily C member 19)
- GRIN2C (glutamate ionotropic receptor NMDA type subunit 2C)
- CYP1A2 (cytochrome P450 family 1 subfamily A member 2)
- GRIN2D (glutamate ionotropic receptor NMDA type subunit 2D)
- CYP2C9 (cytochrome P450 family 2 subfamily C member 9)
- GRIN2A (glutamate ionotropic receptor NMDA type subunit 2A)
- GRIN3A (glutamate ionotropic receptor NMDA type subunit 3A)
